# Stargardt disease 1

Organism: Mus musculus
Source: Alliance of Genome Resources disease annotations
Evidence codes: IEA electronic annotation

A stargardt disease that is characterized by juvenile-onset macular dystrophy with rapid central visual impairment, progressive bilateral atrophy of the foveal retinal pigment epithelium, and the frequent appearance of yellowish flecks, defined as lipofuscin deposits, around the macula and/or in the central and near-peripheral areas of the retina and has material basis in homozygous or compound heterozygous mutation in the ABCA4 gene on chromosome 1p22.

Associated genes (1):
- Abca4 (ATP-binding cassette, sub-family A member 4): implicated via orthology, IEA based on ABCA4 (Hsa)

Identifier: DOID:0061241
Synonyms: Macular dystrophy with flecks type 1; SEVERE EARLY-CHILDHOOD-ONSET RETINAL DYSTROPHY; Stargardt disease, recessive; STGD1
Parent terms: is a autosomal recessive disease; is a Stargardt disease; is a Retinal Dystrophy, Early Onset Severe
